# PMC5655326-41598 2017 14370 MOESM3 ESM.xlsx-gProfiler UP-T

Organism: Homo sapiens
Source: Enrichr library Rummagene signatures
Set type: gene sets mined from supplementary tables of open-access papers
Resource: https://rummagene.com/

Labelled up (371):
KMT2D, TMEM41B, RUNX1, RBCK1, PLCB4, PIAS4, HNRNPH2, MLLT1, TLR4, DHODH, UFD1, URM1, TMEM68, ESRRB, TDRD3, HMG20B, SRGN, SARDH, EMSY, COMMD3-BMI1, SMYD3, ERCC8, KCTD18, SLC29A3, CYLD,
PRPF3, NANOGP1, PLAUR, ANXA8L1, TMEM123, MYCLP1, RPS6KC1, CBX3, DAPP1, MTMR9, MORF4L1, RIPK1, RING1, GALNT11, SMARCB1, CDKN2AIP, CBX8, HP1BP3, ACTB, TRRAP, MAPKBP1, NOL11, SALL4, GTF2H2C, DMAP1,
CSNK2A1, ACTG1, SLC46A3, PIAS2, E2F6, TMEM209, MAP3K7, DCAF7, POLD1, RAMACL, ELMOD3, TFCP2L1, KDM2B, CDC73, SLC35F2, NKX3-2, UBE2N, MYBBP1A, RAB13, CSNK2B, EP400, NFKBIA, RAMAC, PHF14, RHBDD3,
PCGF3, CLK4, MCM2, PIR, FNBP4, KRT23, SERINC1, PCGF5, NSUN3, TXNRD3, OGT, ZSWIM1, ALPP, HSPA8, MRPL1, CHUK, IFT80, USP7, CD40, GABARAPL1, RBBP7, SF3B1, MCTP2, SEPTIN1, BMF,
GRID2, BBS9, ATAT1, VBP1, BCOR, NCOA6, TNFRSF1A, E2F8, ABHD17C, TLR2, PCGF1, C1QB, TBL1XR1, GTF2H2C_2, SNX14, RBMX, PALLD, DARS2, RBBP4, RYBP, RHOA, EPC2, MED6, ITPR1, ANXA8,
MINDY3, TRAF6, POLR3F, SLC9A6, EED, MATR3, SEMA4D, CBX2, NFKBIB, ZBTB33, TRPC4, RGS1, TIMELESS, CTBP2, SPC25, BMS1, TRAF2, CBX7, L3MBTL2, SCYL2, EGR2, HSPA1B, NUP37, RBSN, GTF2H2,
ERCC5, ZMPSTE24, WDR5, ALG6, YWHAE, PER1, ARHGDIA, MFSD2A, RBM19, MAP3K20, RBM39, ACTL6A, PIAS1, ELP2, TAF13, HMG20A, HSPA13, PCTP, EPHA4, ALPI, XRCC5, MED4, WDR18, HOMER1, CENPV,
MAP2K6, POGLUT1, MED17, THOC6, TAF15, CBFB, ARRDC3, RNF31, YWHAZ, CDON, MTMR4, PCGF2, ASH2L, ZFAND1, IKBKB, AURKB, VEZT, KDM6A, ACTBL2, ABCF3, GPRASP1, NT5DC1, RFT1, MAML1, GABARAPL3,
TIPIN, PHC2, KLHL15, POU5F1, MGA, GCA, NANOG, PER2, ENPP5, SMYD5, SETDB1, UBE2NL, CLSPN, CPNE1, ALPG, DBR1, AIM2, PDE4D, TFDP1, CSTF3, HTT, NFKBIZ, CBX6, MYCL, MED23,
CCDC137, GMIP, FGD6, NFE2, TCP11L1, POU5F1B, GNB1L, RAD1, NANOGP8, TMEM263, QTMAN, NLRX1, ZFYVE1, YAF2, RNF207, IKBKG, POLE, PIP4P1, EPC1, PRDM15, EHMT1, INTS7, RSRC1, ABHD8, MBTD1,
BMI1, TNFAIP3, CCNC, TRIP4, SPATA24, NPLOC4, COIL, MAVS, DGCR8, CSNK2A3, MED15, LRRC57, LCP1, TMEM220, UBC, TEX30, SCMH1, TERF1, BCKDHB, MAPKAPK2, DTX2, ECT2, CRY1, RAD52, VCP,
PAXIP1, PHF21A, YME1L1, RNF2, ETV3, SLBP, KDM1A, ERLIN2, BRD8, TFDP3, CDC25B, SMARCA5, HDAC2, KIF22, RNF170, SMARCAL1, RIC8B, LAT2, TADA2A, TNF, UBE4B, SKP1, PZP, SLC33A1, PHC3,
PCGF6, TSG101, TRIM32, ERAL1, GSK3B, NUB1, PCMTD2, GORAB, UNG, USP53, CSNK2A2, OSBPL5, PADI2, HNRNPR, MED24, MAP3K1, AP4M1, TCF3, PPP2CA, WDR37, PDCD10, MSANTD4, SHCBP1, GRM1, MRGBP,
AFM, YWHAQ, RPA1, MLLT3, RUVBL2, POLR2A, AGO3, TUBGCP5, TXNDC16, CBX4, AARS2, NPM2, GPR39, XRCC3, ANKRD24, SIRAL2, ANKLE2, WDR53, MAOB, MLH1, ATP9B, SENP6, SCRN3, PHC1, AGO1,
CISH, TNIP2, INTS13, RNPC3, MED14, IL2RG, PTPN22, PEAR1, CR2, ASF1B, SCML2, NCOA3, PNPT1, CHAF1A, RBBP5, ELMO1, MTA1, RFX1, ZFP42, GMEB2, ACBD5

Study: PMC5655326
